Organism: Canis lupus familiaris
Source: Gene Ontology annotations
Aspect: cellular component
Evidence codes: IEA electronic annotation

Genes annotated directly (1):
- NCBP1 (nuclear cap binding protein subunit 1): part of, IEA

Further genes annotated to more specific terms (22):
A0A8I3MGG6, A0A8I3NWB2, A0A8I3PC57, A0A8I3PEQ2, A0A8I3PNI8, A0A8I3PX40, A0A8I3Q422, A0A8I3S9D5, EIF4A1, EIF4A2, EIF4E, EIF4E1B, EIF4E3, EIF4G1, EIF4G2, EIF4G3, LOC100685582, LOC119866572, LOC611215, NCBP2L, NCBP3, OTUD6B

GO term: RNA cap binding complex
A protein complex that binds to an RNA cap structure to mediate RNA processing and/or translation initiation.
Identifier: GO:0034518
Parent terms: is a intracellular protein-containing complex
Child terms with annotated genes: nuclear cap binding complex (4); eukaryotic translation initiation factor 4F complex (19)
